# response to glucocorticoid

Organism: Macaca mulatta
Source: Gene Ontology annotations
Aspect: biological process
Evidence codes: IEA electronic annotation; ISS sequence or structural similarity

Any process that results in a change in state or activity of a cell or an organism (in terms of movement, secretion, enzyme production, gene expression, etc.) as a result of a glucocorticoid stimulus. Glucocorticoids are hormonal C21 corticosteroids synthesized from cholesterol with the ability to bind with the cortisol receptor and trigger similar effects. Glucocorticoids act primarily on carbohydrate and protein metabolism, and have anti-inflammatory effects.

Genes annotated directly (1):
- IL10 (interleukin 10): involved in, IEA; ISS

Genes annotated directly: involved in, IEA (7):
- CALCR (calcitonin receptor)
- GHRHR (growth hormone releasing hormone receptor)
- GOT1 (glutamic-oxaloacetic transaminase 1)
- IL1RN (interleukin 1 receptor antagonist)
- IL6 (interleukin 6)
- NR3C1 (nuclear receptor subfamily 3 group C member 1)
- TNF (tumor necrosis factor)

Further genes annotated to more specific terms (18):
ANXA1 CASP9 GSK3B HNRNPU KLF9 NEUROD1 PCK1 PCK2 REST SLIT2 SLIT3 SSTR2 SSTR4 SSTR5 TFAP4 ZFP36 ZFP36L1 ZFP36L2

Identifier: GO:0051384
Synonyms: response to glucocorticoid stimulus
Parent terms: is a response to corticosteroid
Child terms with annotated genes: response to cortisol (3); cellular response to glucocorticoid stimulus (17); response to dexamethasone (5)
